HY5 (Basic-leucine zipper (bZIP) transcription factor family protein) (part 2 of 3)
Arabidopsis thaliana, UniBind robust binding sites

Method: ChIP-seq peaks with a well-placed motif match, within 1000 bases of a transcription start site

Genes with a site, most supported first, continued:
AT3G54000, HCEF1, AT3G54100, PUMP1, CDKB1;1, VAMP727, AT3G54360, AT3G54363, AT3G54366, AT3G08390, AT3G08395, AT3G54440, AT3G54460, BZIP25, AT3G54625, FBL17, AT3G08415, AT3G54760, ZR3, LHCA1, PDIL1-3, SMZ, AT3G55140, AT3G08455, AT3G08465,
EXPA16, AT3G08515, AT3G55520, AT3G55570, P5CS2, AT3G55640, EPC1, AT3G55840, FER3, AT3G56140, AT3G56160, CAN, ALPHA-SNAP2, AT3G56200, AT3G56260, AT3G56270, AT3G56290, AT3G56300, AT3G56320, AT3G56330, AT3G56350, AT3G56360, HIT3, SIB1, AT3G08705,
AT3G56750, AT3G08765, AT3G56890, AT3G56891, EDA7, AT3G57000, AT3G57020, AT3G08815, AT3G08825, ARR9, CBL, AT3G57060, AT3G57062, BPG2, PrfB3, AT3G57370, AT3G57380, AT3G08905, AT3G08925, OTP84, AT3G57440, AT3G57450, AT3G57460, AT3G57470, AT3G57540,
AGK2, NAGK, AT3G57570, AT3G57630, AT3G08975, AT3G57710, AT3G57720, AT3G57790, SCE1, AT3G57890, AT3G57930, AT3G57940, AT3G09025, AT3G58035, SINAT2, PDCB5, AT3G58110, AT3G58140, AT3G58270, AT3G58440, AT3G58450, AT3G58640, AT3G09145, WRKY69, PAR2,
PAO3, GSL11, AT3G59120, PRN, GCN2, AT3G59470, AT3G59630, AT3G59640, AT3G59765, LETM1, AT3G59890, AT3G60070, AT3G60075, AT3G60080, BGLU16, AT3G60180, DL1E, AT3G60200, ATL4, AT3G60260, EDA14, SHOT1, AT3G60510, AT3G09425, AT3G09435,
AT3G60540, AT3G60590, CDS5, TTN1, AT3G60750, AT3G60780, MAP65-4, AT3G60850, AT3G09495, FLA10, AT3G60910, AT3G60966, PP2-A13, PEX11E, AT3G61080, SDR1, MYB17, AT3G61260, AT3G61420, SYP73, BRH1, AT3G61560, AT3G61680, AT3G61690, RMF,
SDG14, AT3G61820, AT3G61826, AT3G61829, NAC066, AT3G61960, PIL2, AT3G62110, AT3G62120, LCD, ABCB21, AT3G62180, AT3G62190, AT3G62260, SAF1, AT3G62450, AT3G62500, AT3G62560, AT3G09795, AT3G62580, AT3G09815, AT3G62590, ATERDJ3B, AT3G09825, AT3G09835,
AT3G62615, AT3G62630, AT3G62640, ATL5, AT3G62695, ABCC14, APG3, AT3G62920, AT3G62970, TIR1, AT3G63020, MBD4, EDL3, AT3G63070, OEP6, FAP1, TKL, RRF, AT3G09935, AT3G63215, AT3G63220, AT3G63230, AT3G63340, AT-HSFA7B, APG1,
GG1, AT3G63460, scpl40, AT3G63480, EMB3126, TTA2, AT3G63510, CCD1, BRCA2(IV), AT4G00085, AT4G00090, AT4G03535, AT4G03545, AT4G00290, AT4G00295, AT4G00300, AT4G00305, AT4G03555, CRCK2, RHB1A, AT4G03585, ANTR2, TRM15, BAM2, AT4G00530,
DGD2, NAD-ME2, AT4G00580, AT4G03665, AT4G00585, AT4G00590, KEA2, FRI, AT4G00700, AT4G00750, AT4G00810, AT4G00840, GIF3, ECA2, AT4G00905, AT4G00920, AT4G00940, AT4G00990, AT4G03805, AT4G03815, PYL7, AT4G03845, ADNT1, AT4G01110, GBF2,
AT4G01150, PIPK10, AT4G01200, AT4G01245, AT4G01280, BPS3, AT4G01395, AT4G01460, NTM1, AT4G01610, ABC1, WRKY47, AGY1, AT4G01810, KCO5, AT4G01860, AT4G01865, AT4G01930, AT4G01935, AT4G02005, STP7, AT4G02055, PRL, AT4G02110, GATL6,
AT4G02230, AGL51, SUS3, XT2, AT4G02550, AT4G02555, AT4G04205, NET1C, AT4G02880, AT4G04305, UBQ14, AT4G04335, AT4G04355, AT4G03020, AT4G03030, AT4G03038, MIR826a, AT4G03040, MIR826b, GRH1, AT4G03200, AT4G03295, AT4G03298, AT4G04465, AT4G04475,
AT4G04485, SYP123, AT4G04505, U6.4, SRF3, AT4G04625, EMB2770, AT4G03435, TPC1, AT4G03600, AT4G03610, AT4G03965, FIB, PUX4, RbcX1, ATPC1, AT4G04690, AT4G04750, AT4G04965, KEA3, AT4G05005, CLS, GSL1, FBS3, NDB2,
UBQ11, AT4G05070, AT4G05071, MYB74, PSBQ-2, UBQ10, RAP2.9, AT4G07390, AT4G05285, ORP1C, AT4G08210, AT4G08230, SAPX, SAH7, FBW2, AT4G09012, ISA3, AT4G09035, AT4G09040, AT4G05695, AT4G09060, AT4G09520, AT4G09630, AT4G09649, ATPD,
AT4G09750, CYTC-2, AT4G10080, AT4G05810, AT4G10730, KLCR1, AT4G10930, TUF, BTI2, MPK5, RHA1A, AT4G11560, AT4G11570, GPX6, PLDGAMMA2, AT4G11845, AT4G11910, AT4G11990, AT4G12005, AT4G05940, SMO1-1, AT4G05965, AT4G12130, AT4G12270, AT4G12410,
TPPF, AT4G12700, AT4G13010, AT4G06010, AT4G06015, AT4G13245, NYC1, AT4G13265, AT4G13270, NIG, RTFL12, AT4G13400, AT4G13530, AT4G13820, J20, GR-RBP2, HOG1, PAKRP1, AT4G14260, AT4G14270, AT4G14290, AT4G14300, AT4G14310, AT4G14315, AT4G14342,
AT4G14345, AT4G14420, AT4G14490, AT4G14500, CFM3B, AT4G14520, AT4G14530, NF-YB3, IAA14, AT4G14620, ELIP2, ORC1A, AT4G14720, AT4G14730, AT4G14805, AT4G14810, MIR780, OASA1, FdC1, AT4G14900, AT4G15010, AT4G15020, AT4G15025, CYP97B3, AT4G15120,
SDG2, AT4G06295, BBX30, AT4G15270, AT4G15470, UGT84A1, PPDK, AT4G15545, IAGLU, CLA1, MAA3, AT4G15620, AT4G15765, AT4G15770, AT4G06335, AT4G15940, AT4G16105, AT4G16140, AT4G16146, AT4G16150, AT4G16155, ATOEP16-2, AT4G16162, AT4G16180, AT4G16190,
AT4G16260, AT4G16330, OPT3, AT4G16380, AT4G16490, AT4G16500, AT4G16510, RGF6, ATG8F, AT4G16545, AT4G16560, AT4G16563, PGSIP8, AT4G06400, AT4G16640, AT4G16650, AT4G16660, AT4G16748, AT4G16750, ACX1, PLA-I{beta]2, SNC1, FIP2, AT4G17100, AT4G17243,
AT4G17250, AT4G17280, NS1, G2484-1, TIP2;2, AT4G17420, RAB1C, AT4G17540, G3Pp4, AT4G17560, AT4G17720, SYP23, AT4G17765, AT4G17800, AT4G06745, AT4G17840, AGD8, UBP20, AT4G17975, AT4G18060, AT4G18070, SSP4b, AT4G18150, WRKY28, NCED2,
GOX3, DEG5, AT4G18520, AT4G18530, MRH1, AT4G18670, CIPK12, AT4G18810, AT4G18815, BEH3, AT4G18920, AT4G18950, EDR2, AT4G19110, AT4G19130, AT4G19140, AT4G19220, AT4G19390, MIR168a, AT4G06885, AT4G19420, AT4G06895, AT4G19440, AT4G19480, AT4G19485,
VPS54, AK-HSDH II, AT4G20040, AAH, AT4G20250, PCAP1, RABE1b, smB, CML42, AT4G20830, AT4G06970, AT4G20947, MFDX2, AT4G21170, ATERDJ2B, ATK1, PSBQA, AT4G06995, AT4G21310, HSA32, FBS2, AT4G21515, SPHK2, SPHK1, AT4G21570,
ENDO5, TOM1, AT4G21926, AT4G21930, CPK15, PRXR1, ISU1, AT4G22240, AT4G22250, IM, MRB1, AT4G22520, AT4G22530, TPPG, SMO1-2, ACR7, LDOX, PGR5-LIKE A, NYE1, PYR4, AGL19, AT4G22980, AT4G23015, AT4G23050, AT4G07110,
IQD22, GSH1, AIRP1, AT4G23490, AT4G23530, AT4G23620, BTI1, CDPK6, PPT1, CRF2, LACS4, AT4G23860, AT4G23880, AT4G23910, UGE2, AT4G07235, AT4G07240, AT4G24100, AT4G24110, SHD, AT4G07250, WRKY7, AT4G07260, AT4G24370, AT4G24380,
AFB4, CIPK8, AT4G24480, AT4G24565, DIC2, REN1, ECIP1, AT4G07285, AT4G24805, AT4G24830, TPD1, ATGP4, AT4G25030, FSD1, PMSR4, OLEO1, QWRF7, HSP23.6-MITO, AT4G25280, SAP10, AT4G25390, AT4G07375, AT4G25410, AT4G07395, DREB1A,
SLK1, ACYB-2, AT4G25580, AT4G25620, DTX35, ACD1-LIKE, AT4G25660, AT4G25670, AT4G25680, AT4G25690, BETA-OHASE 1, AT4G25710, AT4G25719, AT4G25800, GPP1, ORP4A, NFU3, CIL, PIRL8, MEK1, RPS2, MIR5635c, AT4G26310, AT4G26450, WIP1,
CBL3, AT4G26630, AT4G26670, SHV3, FIM1, AT4G26810, AT4G26830, SUMO1, VTC2, AT4G26860, AT4G26870, AT4G26910, ACO2, AT4G27290, BBX28, AT4G27350, AT4G27390, AT4G27395, AT4G27400, RD26, AT4G07815, CIP7, PORB, AT4G07845, PPI1,
AT4G07865, AT4G27510, ENODL2, AT4G27530, AT4G27560, AT4G27565, AT4G27610, AT4G27657, AT4G27720, AT4G27740, MIR828, ACBP2, AT4G27840, AT4G27845, MTM1, CRF4, SLAH2, AT4G27980, AT4G28025, AT4G28085, AT4G28088, AT4G28230, RMA2, AT4G28290, AT4G28440,
HAE, PHB1, CRU3, CKL6, AT4G28550, ABCB23, IAA11, PSB28, AT4G28703, YUC8, GrxC5, ckl4, AT4G29000, AT4G29090, AT4G29103, AT4G08055, HXK1, SNF7.1, AT4G29260, AT4G29310, DER1, PRF4, AT4G29390, AT4G29400, AT4G29480,
AT4G29490, AT4G29590, AT4G29600, AT4G29680, AT4G08205, AT4G29700, PAO5, AT4G29790, AT4G08225, CFIM-25, VIP3, PIRL7, AT4G29890, AT4G29960, AT4G30060, VEL1, AT4G30350, AT4G30390, AT4G30490, AT4G30500, AT4G30600, AT4G08305, AT4G08315, AT4G30660, scpl29,
AT4G30830, HHP2, SIP3, AT4G08425, NKS1, AT4G31010, AT4G31070, AT4G31075, AT4G31080, AT4G31270, AT4G31290, AT4G31340, AT4G08475, AT4G08495, AT4G31350, AT4G31450, AT4G31510, AT4G31570, AT4G31740, AT4G31830, ENODL15, AT4G08585, AT4G08595, AT4G32105, VAMP711,
AT4G32160, PANK2, AT4G32190, AT4G08665, AT4G32272, AT4G32285, AT4G32290, SHS1, CESA1, AT4G32440, AT4G32470, AT4G32475, AT4G32480, AT4G32610, AT4G32620, AT4G32750, AT4G32760, AT4G32765, VTE1, AT4G32860, AT4G32870, AT4G32930, GAMMA-VPE, AT4G32960, GLDP1,
AT4G08725, APM1, AT4G33100, AT4G33130, AT4G33140, AT4G33150, BAK1, AT4G33440, AT4G33467, KUP5, AT4G33540, AT4G33550, AT4G33560, AT4G33625, EX1, AT4G33700, AT4G33905, AT4G33920, OST1, AT4G33980, AT4G33985, EMB2758, ABF3, MBR2, AT4G34090,
CER9, UGT73B1, AT4G34140, SEP1, AT4G34215, CAD5, ALDH3I1, XLG2, AT4G08985, RRTF1, AT4G34480, CAP1, AVA-P1, ASE2, AT4G34750, AT4G09045, AT4G09055, ROC5, AT4G34920, AT4G09065, AT4G09075, AT4G09085, AT4G35170, AT4G09125, LOG5,
HCF244, AT4G09145, TMT2, CLC-E, AKR2, MRPL11, WOX13, AT4G09185, AT4G09195, DAW1, NTL9, AT4G09235, AT4G35670, AT4G35685, AT4G35720, AT4G35750, LTO1, SEN1, STY17, PLDDELTA, NRPB1, AT4G35810, AT4G35850, FBS4, AT4G35940,
AT4G35985, AT4G35987, AT4G36010, AT4G36052, AT4G36050, bHLH11, AT4G36245, BGAL3, AT4G09305, AT4G36390, D2HGDH, SFH12, AT4G36550, AT4G36600, AT4G36648, AT4G36660, PMT6, AT4G09365, HVA22K, AT4G09375, GBF1, AT4G36770, BEH2, AT4G36820, HOS3-1,
AT4G36850, IRX14, RAP2.10, AT4G09415, AT4G09445, AT4G36945, ACD2, AT4G37022, MES9, AT4G37220, AT4G37240, MYB73, AT4G37280, AT4G37290, AT4G37380, BRU6, SRFR1, KAI2, AT4G37480, AT4G37520, HLS1, BT5, AT4G09515, ACA2, XTH7,
AT4G37820, PCK1, AT4G37895, DOF4.7, AT4G38005, AT4G38060, AT4G38213, AQI, AT4G38280, AT4G38350, LAZ1, EXLA2, AT4G38401, AT4G38405, AT4G38410, sks9, ROPGEF1, AT4G09725, KAK, AT4G38640, AT4G38650, GRP2, AT4G38730, AT4G38810, AT4G09755,
AT4G38905, BPC5, VHA-C3, AT4G38930, AT4G38932, AT4G38940, AT4G38950, BBX19, FBA2, RD19, SHL1, AT4G39150, AT4G39160, APL3, AT4G39230, AT4G39235, CAD9, CESA2, AT4G39360, AT4G09855, PLS, AT4G39404, AT4G39420, AT4G39530, SK2,
AT4G39610, AT4G39615, EMB2453, AGT2, AT4G39670, AT4G39720, PLAT1, TPPH, AT4G39790, AT4G39795, MIPS1, AT4G39838, RABH1c, AT4G39952, AT4G39970, DHS1, AT4G09985, AT4G39985, RABA4B, AT4G40011, AT4G40065, AT4G40070, AT4G40080, AT4G40085, AT5G01070,
AT5G00735, AT5G00740, AT5G01215, CPL2, AT5G01280, AT5G01290, AT5G01305, APTX, AT5G01420, TAAC, AIRP2, LHCB4.1, FER1, BRCA2B, AT5G00785, AT5G01732, AT5G01760, CIPK15, AT5G01850, AT5G01880, AT5G01881, AT5G01990, AT5G02000, SIS, AT5G02050,
AT5G02060, AT5G02090, UNE18, Fes1C, AT5G02160, FHL, AT5G02220, EXPA9, ABCI20, AT5G02280, AT5G02430, AT5G00850, HSC70-1, AT5G02570, AT5G02580, AT5G02650, SGR9, PRR7, AT5G02815, RHL2, AT5G02860, AT5G02940, AT5G02950, AT5G02960, AT5G02970,
IMPA-9, LPPgamma, AT5G03140, P58IPK, AT5G00905, CPUORF47, AT5G03204, DIP2, UBQ3, AT5G03250, AT5G03285, IDH-V, AT5G03450, AT5G03452, CDC25, AT5G03460, RABC2A, ATMDAR2, AT5G03660, HSFA3, AT5G03905, CPSRP54, AT5G04000, AT5G04060, SYTC,
AT5G04270, MIR172b, ZAT6, BTR1L, AT5G04440, AT5G04460, AT5G04500, SIR, AGL99, AT5G04710, ADR1-L2, AT5G04830, AT5G04885, AT5G04920, ALA1, AT5G05085, AT5G05200, AT5G05210, AT5G05230, AT5G05250, CHIL, AT5G05320, AT5G05330, AT5G05360, AT5G05400,
DREB2A, AT5G05430, AT5G05435, EIF2 ALPHA, AT5G05480, SYN1, AT5G05530, SDN2, ATL43, AT5G05880, GPAT7, TBL9, emb2735, FLA17, AT5G06570, UBP12, LEA4-5, AT5G06790, AT5G06970, AT5G06980, ATS3, RBL3, XBAT33, AT5G01385, ML4,
AT5G07340, PMSR3, AT5G07770, DGK1, TOM5, AT5G08050, AT5G08060, AT5G08075, SYP132, AT5G01475, AT5G08139, AT5G08240, AT5G01545, HEMC, YLS8, CI51, AT5G08535, AT5G08560, AT5G08570, AT5G08580, SNRK2.1, AT5G08630, FLS1, AT5G08670, AT5G08680,
ATAF2, AT5G01615, AT5G09225, SRT2, AT5G09300, EICBP.B, AT5G09443, AT5G09445, U2.5, MTHSC70-2, AT5G09620, AT5G09630, SCPL19, MGT7, AT5G09760, ATXR5, ABCF2, AT5G09940, AT5G09975, AT5G09976, TGA4, AT5G10070, AT5G10080, TPR13, TPPI,
AT5G01655, AT5G01675, AT5G10130, AT5G10150, AT5G10190, HPA1, AT5G10350, MSL2, NET2C, GTE2, AT5G01805, AT5G10650, AT5G01825, AT5G10730, AT5G10740, AT5G10745, AT5G10750, AT5G10770, UBP22, EMP1, CIPK5, MIR156d, AT5G10946, AT5G10980, U6.11p,
AT5G11090, SPS2F, UAP56a, AT5G11230, AT5G11425, AT5G11430, AT5G11470, AT5G11475, ASP3, EMF1, AT5G11550, AT5G11600, AT5G11620, NOXY2, AT5G11640, AT5G11650, AT5G11700, AT5G11710, AT5G11720, AT5G11930, AT5G11970, AT5G12150, CLT3, NF-YA1, AT5G12940,
GSL12, EMB3011, WRKY75, Pnsl5, PBS1, AT5G01985, AT5G01995, AT5G02015, AT5G02055, AT5G13225, AT5G13230, AT5G02075, SFC, AT5G13310, AT5G02085, PBS3, NEF1, AT5G13440, AT5G13500, GUN5, PDAT, SVR3, SIG4, ZIF1, AT5G13760,
AT5G13770, AT5G02105, AT5G02115, FZR3, AT5G13845, NACA3, TT4, AT5G13970, AT5G13980, AT5G14260, AT5G14370, AT5G14440, AT5G14450, AT5G14470, U2.17, U5.10, MIR398b, AT5G14550, AT5G14560, MIR398c, DRM2, AT5G02265, SK13, AT5G14690, AT5G14710,
AT5G14730, AO, AT5G14770, FDH, P5CR, SAG101, AT5G02335, TDP1, AT5G15175, AT5G15180, AT5G15190, AT5G02345, GASA4, AT5G15260, CASP5, AT5G15340, AT5G15420, AT5G15430, EDL1, CLPB3, AT5G15500, AT5G15510, AT5G15690, AT5G15815, AT5G15820,
TBL19, AT5G15910, AT5G15950, AT5G16010, AT5G16030, GRF5, AT5G16060, AT5G16110, AT5G16120, AT5G16140, PGLCT, AT5G16200, AT5G16210, AT5G16360, AAE5, AT5G16375, CAC1, AT5G16550, RAD4, TOZ, ITPK1, DOT2, AT5G16810, HSF3, AT5G02595,
SYP21, BPA1, CSLD2, AER, AT5G17010, AT5G17180, AT5G17190, RVE1, AT5G17305, AT5G17350, AT5G17360, AT5G17460, RGL3, AT5G17500, AT5G17760, AT5G17780, AT5G02775, AT5G02785, AT5G18037, AT5G18040, AT5G18190, AT5G18200, AT5G18380, AT5G18390, AT5G18430,
NUFIP, AT5G18450, Cand7, CHR17, AT5G18630, BMY3, AT5G18748, AT5G18750, SPL7, AT5G18850, AT5G18900, AT5G18910, AT5G18920, AT5G19050, AT5G19060, AT5G02945, AT5G02955, AILP1, AT5G19290, CLT1, AT5G19390, AT5G19850, AT5G19930, AT5G19940, RAN-1,
NUDX19, HBP5, SPX1, AT5G20190, SPS1F, Phox3, BRXL4, AT5G20700, AT5G03205, AT5G20740, AT5G21105, AT5G21130, YLMG2, PAA2, AT5G21960, AT5G22070, NAC089, AT5G22550, AT5G22730, AT5G22788, RER1, HTB2, AAE17, AT5G23160, AT5G03585,
NIC2, AT5G23250, AT5G23280, STE14A, AT5G23330, HMGB6, AT5G23430, AT5G23460, AT5G23470, AT5G23610, AT5G23700, SLAH3, AT5G24130, AT5G24318, AT5G03755, TIP, AT5G03785, AT5G24735, AT5G24810, AT5G24820, CRY3, AT5G24870, COL4, AT5G24970, AT5G24980,
AT5G24990, AT5G25010, AT5G25100, AT5G25210, AT5G25280, AT5G04015, AT5G25510, AT5G25520, AT5G25590, AT5G04065, AT5G04075, AT5G25756, AT5G25770, AL4, MSS1, AT5G26731, AT5G26600, IREG3, DPD1, SYP41, AT5G26990, U4.8, U1.9, AT5G04325, NHX1,
AT5G27395, CNI1, AT5G27430, AT5G27460, AT5G27470, PNC2, ALY1, HTA7, AT5G27920, AT5G04595, AT5G04605, AT5G04615, AT5G28160, AT5G28262, BIP1, AT5G04785, AT5G28620, PAP26, OS9, AT5G35180, AT5G35430, PHYC, AT5G35970, CCB3, HCF109,
scpl1, NHL25, AT5G37010, AT5G37247, RVE2, AT5G05455, AT5G37490, AT5G37540, AT5G38200, AT5G38210, GRF3, AT5G38510, AT5G38520, AT5G38610, AT5G39000, PMAT1, AT5G39530, AT5G39535, AT5G39560, AT5G39570, AT5G39580, AT5G39590, CDF2, AT5G39715, AIG2L,
AT5G39730, AT5G39960, AT5G40190, DEG9, SWEET8, AT5G40270, AT5G40340, AT5G06035, EMB3012, AT5G40660, AT5G40670, AUG6, AT5G40855, AT5G40860, AT5G06085, MIR5659, AT5G40945, RPL27, AT5G41050, AT5G41060, GDPD2, AT5G41100, AT5G41170, AT5G41400, BTI3,
AT5G41620, AT5G41670, AT5G41675, AT5G41680, AT5G41780, AT5G41800, AT5G41960, BIP2, RPN12b, AT5G42050, AT5G42053, AT5G42190, VAR1, AT5G42290, CML37, AT5G42440, AT5G42570, AOS, AT5G42690, AT5G42740, DFR, IPK1, U2AF35B, AT5G42825, COR27,
UBC18, AT5G43000, AT5G43100, AT5G43260, ckl8, c-NAD-MDH2, AT5G43400, AT5G43401, ETFBETA, TZP, AT5G43770, AT5G43870, MYA2, AT5G44040, AT5G44050, AT5G44060, AT5G44063, AT5G44065, CAD1, AT5G06565, RING1A, AT5G44283, AT5G44286, AT5G06595, AT5G06615,
AT5G44590, AT5G44600, GALS2, CHR4, ARAD2, NPR3, MIR168b, RPA70C, AT5G45410, AT5G45690, AT5G45700, AT5G45790, CIPK20, AT5G46020, AT5G46025, AT5G46170, AT5G46230, LARP6a, U6.29, WRKY8, AT5G46380, AT5G46390, SSP4, AT5G46580, AT5G46595,
MYC3, AT5G46910, LON2, CKB1, AT5G47090, LIL3:2, BI1, AT5G47180, AT5G47190, RAB1A, ERF2, AT5G06965, NUDT8, AT5G06985, AT5G06995, AT5G07005, AT5G47380, AT5G47400, AT5G47420, TIP2;3, RABA5a, AT5G47550, TDT, AT5G47610, AT5G07015,
NF-YB2, AT5G47700, AT5G47710, GAUT4, PFK2, RABA4C, AT5G47970, MET18, AT5G48480, AT5G48500, AT5G48655, ATSDI1, KAT5, HCT, PRMT4A, AT5G49140, GEX2, AT5G49152, AT5G49220, AT5G49280, AT5G49430, AT5G49435, AT5G49540, BLOS2, U4.3p,
AT5G49555, AT5G49560, AT5G49900, cpHsc70-2, AT5G49990, AT5G50000, AT5G50100, AT5G07585, AT5G07595, AT5G50170, AT5G50230, PIMT2, AT5G50360, AT5G50361, UBC33, AT5G50450, AT5G50460, AT5G50900, CLPC1, CRL, SDHAF2, ERD1, AT5G51110, PABN1, AT5G07735,
AT5G51180, AT5G51220, EMF2, AT5G51260, AT5G51300, SWI1, AT5G51340, AT5G51390, ATTPPA, PBS2, KEA5, NEET, PGM, AT5G51830, AT5G51840, CBF4, AT5G07855, BAG1, MIR4245, AT5G52070, AT5G52180, AT5G52190, I-2, GB1, RUP1,
SHOC1, LTI65, LTI78, AT5G52410, AT5G52420, SCL8, AT5G52530, BETA-OHASE 2, AT5G52580, AT5G52790, MIR870, AT5G52800, AT5G52815, AT5G52820, AT5G52950, AT5G52960, AT5G52980, AT5G52990, TAP46, AT5G53140, AT5G53220, CRF3, UBC10, AT5G53310, AT5G07985,
PMEPCRF, AT5G53440, ORG1, AT5G07995, AT5G53490, AT5G53540, AT5G53570, AT5G53620, AT5G53640, AT5G53650, AT5G53850, emb2737, AT5G08065, AT5G08085, TAT7, AT5G53990, AT5G54020, MAMI, AT5G54240, CNGC4, ATM2, AT5G08175, AT5G54300, AT5G54365, AT5G54370,
AT5G54450, BBX29, AT5G54585, AT5G54940, AT5G54950, PDC2, AT5G54970, AT5G54990, AT5G55040, AT5G55070, MAPKKK15, RAN3, AT5G55210, AT5G55220, EDM2, NHX3, AT5G55570, AT5G55580, AT5G55660, AT5G55670, CRR21, MIR156h, AT5G55840, NOI, AT5G56040,
UBC30, AT5G56160, ARP8, AT5G56190, AT5G08435, WIP2, WRKY2, AT5G08495, AT5G08515, AT5G08525, PSL4, AT5G56365, AT5G56670, SYNC1, MT1B, AT5G56880, NAP1;3, AT5G56990, AT5G57010, LUT2, ABI2, AT5G57070, AT5G57080, AT5G57100, AT5G57300,
VLN5, AT5G57345, AIL5, AT5G57580, AT5G57610, AT5G08725, CIPK21, AT5G57670, AT5G57720, AT5G08775, P1R1, AT5G57885, AT5G57887, SKIP1, TIL, AT5G58090, AT5G58100, AT5G58150, AT5G58160, AT5G08830, NET4A, EXO70B1, SNX2a, AT5G58450, AT5G08840,
AT5G58570, AT5G58575, PSY1, AT5G58660, PLC1, ROC7, AT5G58720, DDB2, cPT4, AT5G58784, AT5G58787, AT5G58800, ftsh9, AT5G58900, UCP2, AT5G59020, AT5G59055, AT5G59060, AT5G59070, AT5G59140, RABA2D, HAI1, LTP3, TRP1, AT5G59480,
ZIP2, RDUF2, BOA, AT5G59690, AT5G59740, RIBA3, AT5G59760, AT5G08930, RHL41, AT5G08935, AT5G59840, AT5G59900, HTB4, AT5G08945, AT5G59960, AT5G59970, AT5G60030, NRPC1, PRR3, PUM18, ALP, AT5G08960, AT5G60630, AT5G60700, ABCF1,
AT5G08975, MYB34, HDA05, PDCB1, AT5G61140, TOC1, RPE, AT5G61510, AT5G09020, AT5G61670, AT5G61820, AT5G61830, AT5G61835, GUT1, APO3, AT5G61940, AT5G09035, AT5G09040, AT5G09045, ARF2, SLK2, BAG2, AT5G62130, MIR399c, GT18,
MYB99, AT5G62340, BAG7, AT5G62400, GSTU9, HVA22B, AT5G62510, SRO5, AT5G09085, HA11, AT5G62710, HCA2, AT5G09145, AT5G63080, AT5G63085, AT5G63190, AT5G63350, AT5G63375, AT5G63380, AT5G63440, AT5G63490, AT5G63500, GAMMA CAL1, AT5G09170, CDKE;1,
AT5G63630, AT5G63700, ARI15, DGK2, NAC102, RGLG3, SAL1, ERS, PI-4KBETA1, XYP1, AT5G64120, AT5G64170, AT5G64180, AOX2, AT5G64220, AT5G64230, AGP1, AT5G64320, EIP9, BETA-UP, AT5G64395, AT5G64400, AT5G09190, AT5G64450, AT5G64460,
TBL12, AT5G64505, TIN1, AT5G64572, AT5G64600, AT5G64640, CMPG2, AT5G64710, AT5G09255, ABR1, CPR5, ATH13, MAF3, AT5G65100, ACX2, AT5G65120, AT5G65130, TPPJ, SDH2-3, TGA1, AT5G65250, AT5G65260, RABA4a, GCL1, AT5G65290,
AT5G65300, AT5G65305, AT5G09335, AT5G65380, GRF8, AT5G65440, AT5G65470, AT5G65520, AT5G09405, GTE7, NFS1, AT5G09495, AT5G09505, AT5G09515, AT5G65860, ACR1, AT5G65920, AT5G09545, AT5G09555, MLO10, AT5G65990, AT5G09565, AT5G66052, AT5G66053, AT5G66120,
ATRAD17, STR18, ARO2, AT5G66240, NAC105, AT5G66310, AT5G66340, SHI, DIM1B, RAB18, PLP3b, MAN7, AT5G66480, AT5G66490, GAMMA CA3, AT5G66520, AT5G66567, AT5G66568, PSBO1, AT5G66590, AT5G09635, AT5G09645, DAR6, AT5G09665, HB53,
AT5G09695, IDD1, AT5G66810, AT5G09775, AT5G66820, SNRK2.3, AT5G66900, AT5G66985, AT5G67010, AT5G67020, HEC1, MAPKKK19, ALC, AT5G67120, AT5G67130, AT5G67140, AT5G09825, AT5G09845, AT5G67220, IRX14-L, SKIP2, AT5G09855, MYBR1, NRAMP4, CGLD27,
CKA1, AT5G67385, NPY3, FH6, AT5G67490, VDAC2, U2.8, KCS1, AT1G01170, AT1G04013, MIR165a, RABA3, AT1G01210, CNGC10, AT1G01350, UGT72B3, MPK11, AT1G01810, AT1G04077, AT1G01930, AT1G01940, AT1G01990, GAE2, AT1G02030, AT1G02080,
VAD1, CER1, AT1G04093, NAC004, AT1G04103, AT1G02380, AT1G02405, AT1G02410, AT1G02420, NIMIN1, AT1G02610, AT1G02620, GATL5, AT1G02830, SR34, RAB28, AT1G03250, BSU1, AT1G03457, PSB27, AT1G03620, POR C, SOM, GRXS13, ADK1,
AT1G04040, AT1G04237, ABCC5, AT1G04140, AT1G04230, AT1G04590, XIA, AT1G04680, PKT4, TUA4, AT1G04850, AT1G05030, CLE20, LPA19, AT1G05390, AT1G05400, AT1G05440, UGT75B2, AT1G05550, UGT75B1, AT1G04427, AT1G05783, AT1G05785, AT1G05840, CAT9,
AT1G06070, GLX2-4, MEE5, AT1G06360, PMD2, AT1G06590, AT1G06610, AT1G06620, AT1G04487, AT1G06650, PSBP-1, DFO, AT1G07070, SIRANBP, MAPKKK13, AT1G07270, AT1G07280, AT1G04573, AT1G07400, RABA2b, SMO2-1, AT1G07470, AT1G07590, MT1A, ECA1,
AT1G08110, LIG1, ADT6, AT1G08270, AT1G08280, NVL, AT1G04647, AT1G08315, AT1G04653, AT1G08340, AT1G08350, AT1G08360, THA1, PRA1.E, H2AXA, AT1G08890, ERD6, AT1G08940, AT1G08950, CAX11, AT1G09060, SRC2, AT1G09230, AT1G09330, CRB,
AT1G04697, AT1G09390, G6PD4, ACLA-3, GLP5, AT1G09730, AT1G09740, AT1G04723, ATP-PRT2, ECT11, PUP16, AT1G09870, AT1G04753, FRS11, AT1G10250, AT1G10340, GSTU18, PP2A-2, AT1G10440, SNL6, AT1G10690, SNRK2.4, TMN1, AT1G11125, AT1G11220,
MLO2, AT1G11330, AT1G11380, AT1G11630, AT1G11640, RBP45B, AT1G11655, AT1G11800, GLX1, AT1G11940, FMO, Hop1, ACR8, AT1G12440, AT1G12450, AT1G12500, AT1G12510, PEPKR1, AT1G12830, AT1G12850, GAPA-2, ERF1-2, RSH2, CYP71B2, CYP71B29,
DIS1, LINC2, AT1G13240, AT1G13360, AT1G13370, AT1G13470, PSK1, AT1G13670, ATE1, AT1G13825, AT1G13830, DRL1, AT1G13880, AT1G13930, AT1G13990, VIK, AT1G14210, AT1G14240, AT1G14270, PKS2, AT1G05067, AT1G05073, AT1G05077, APK2A, WHY1,
AT1G05093, AT1G14460, AT1G14470, AT1G14640, MAP65-7, AT1G14770, AT1G14780, DL1C, AT1G05127, AT1G15015, AT1G05147, GAT1_2.1, RHA2A, AT1G15120, AT1G15175, AT1G15180, CCMH, AT1G15290, PDF1A, AT1G05163, AT1G15405, AT1G15410, ABCG40, AT1G15530, AT1G15540,
IAA5, AT1G15590, AT1G15800, AT1G15810, MGT2, AT1G16020, Hsp70b, AT1G16040, WAKL2, RAD23A, AT1G16210, AT1G16220, AT1G16320, CYCB3;1, AT1G16445, RDH2, PAB1, AT1G16650, AT1G16670, AT1G16700, AT1G05267, U2.1, AT1G16820, AT1G16825, AT1G16870,
ACR11, GSTU26, AlaAT1, AT1G05313, LOX3, AT1G17430, AT1G17450, ELF4-L4, HAB2, HLL, AT1G17570, MYA1, GLYR2, AT1G17660, AT1G17670, AT1G17680, AT1G17830, GER2, GC2, ATLP-1, AT1G18310, AT1G18320, EPR1, AT1G18360, BEE1,
AT1G18415, AT1G18430, AT1G18440, SLP2, NRP2, AT1G18910, AT1G18990, AT1G19010, AT1G19060, AT1G19070, TTN10, AT1G19170, ARF19, AT1G19330, RRA3, AT1G19485, DHAR1, GAMMA CA1, AT1G19720, AT1G19840, GH9B5, EXPA11, AT1G20250, VAB3, AT1G20370,
AT1G20400, AT1G20405, AAE1, CYCB2;3, CAT1, AT1G20880, CDKB2;2, emb1507, AT1G05623, AT1G21060, AT1G21070, AT1G21080, MIR781b, MIR781a, WAK4, AT1G21520, AT1G21660, EMB1968, SWI3C, OGG1, AT1G21730, AT1G21830, AT1G22200, TPPC, AT1G22610,
AT1G05763, AT1G22700, AT1G22900, AT1G22910, AT1G22970, LPR1, AT1G23030, AT1G23050, AT1G23052, PIN7, AT1G23100, AT1G05843, AT1G05847, AT1G23980, AT1G23995, AT1G24040, AT1G24050, AT1G24580, AT1G24575, TLP10, OVA9, AT1G25360, CLE43, PERK10, AT1G26208,
AT1G26220, AT1G26660, VTI1B, AT1G26795, AT1G26900, RPL10B, AT1G26970, AT1G27100, AT1G27120, AT1G06043, GSTU13, AT1G06047, AT1G27200, AT1G06057, EX2, AT1G27520, AT1G27750, ACA1, MAP65-8, ABCB13, AT1G27990, ABCB14, AT1G28070, FIP1, AT1G28390,
AT1G28410, HB-1, SRD2, AT1G28570, AT1G28660, NUDX15, AT1G29000, AT1G29195, CIPK18, AT1G29290, AT1G29760, AT1G29800, AT1G29880, RWA4, CAB2, AT1G06297, AT1G06303, RPL18AA, MNS3, nMAT1, AT1G30440, AT1G30720, AT1G30755, AT1G30757, JMJ18,
OSB4, TO2, GlcNAc1pUT1, HINT 2, SRX, AK-HSDH I, RUB1, AT1G31540, NSI, LrgB, AT1G06533, ATS1, MKK10, AT1G06537, AT1G32360, TOM2A, AT1G32460, ESP3, AT1G32530, AT1G32690, AT1G06617, AT1G32780, NAC13, AT1G06627, AT1G06633,
AT1G32920, AT1G33250, FAS4, AT1G06677, AT1G34580, AT1G34750, AT1G35430, AT1G35510, ACC1, AT1G36310, AT1G36622, PMI1, RAP2.6, ty2, AT1G43600, AT1G07177, AT1G43610, FBP, AT1G07197, AT1G43910, AT1G44740, AT1G45230, RAP2.1, NRAMP2, AT1G07347,
AT1G47310, 5PTASE11, AT1G47540, SEC3A, AT1G48040, KU80, AT1G07467, AT1G48100, CIPK17, CHR18, AT1G48315, AT1G48610, AT1G48640, AT1G48650, AT1G48690, AT1G48698, AT1G48725, AT1G48750, AT1G48860, GH9C1, AT1G49032, AT1G49170, ATPI4K ALPHA, AT1G07583, AT1G07587,
ABF1, AT1G49740, AT1G49952, AT1G50160, SIRB, THX, AT1G50325, SCL3, DWF5, AT1G50440, AT1G07657, AT1G50630, AT1G50732, AT1G50910, AT1G50920, AT1G51090, AT1G51130, DABB1, AT1G51370, AT1G51380, AT1G51540, AT1G51550, AT1G51645, AT1G51670, AT1G51730,
SYP81, AT1G51820, AT1G51823, AT1G07787, AT1G52220, PSAH2, AT1G52320, AT1G52350, AT1G52360, AT1G52415, AT1G52855, DRP5A, AT1G53163, AT1G53290, AT1G53340, AT1G53440, AT1G53560, AT1G53770, AT1G53780, GLIP5, GLL22, AT1G54120, TAFII21, SPL2, AT1G07947,
BRX-LIKE3, AT1G54355, TAF6B, PES1, AT1G54575, ATG18H, AT1G54740, AT1G55152, AT1G55160, AT1G55207, AT1G55260, AT1G55340, AT1G55450, AT1G55460, ZKT, AT1G55530, LAS, AT1G55750, AT1G55755, AT1G55830, ZIP11, AT1G56000, AT1G56130, AT1G56145, AT1G56150,
AT1G08093, AT1G08097, AT1G08107, AT1G08113, AT1G08117, AT1G56233, ZIP4, AT1G56612, AT1G08143, AT1G08147, AT1G57620, PUP18, BCA6, RLP9, SAB, BPEp, AT1G59660, EMB3108, AT1G60200, AT1G60380, PANK1, ABC4, TBL2, MEE9, NAC025,
BRD4, SD1-29, AT1G61730, MIR776, BGLU45, AT1G61840, AT1G61960, AT1G62520, AT1G08553, ANAC026, AT1G62730, Hop2, SCO1, AT1G08563, AT1G08573, CuAO1, CLE14, TET10, AT1G63300, HMA5, AT1G63610, SPPL2, AT1G63720, AT1G63950, AT1G64065,
MAKR2, AT1G64180, RHD1, AT1G64490, AT1G64500, AT1G64618, AT1G64620, MGL, AT1G64680, ILA, AT1G64795, AT1G08733, G-TMT, 4CL3, AT1G65070, AT1G65080, AT1G65110, SCRL2, AT1G65280, PP2-A5, ECI1, AT1G65560, FRA3, AT1G65690, AT1G65720
